Compound: DECURSINOL
Species: Homo sapiens
Database: Probes & Drugs

Targets (6):
- ACHE (acetylcholinesterase (Yt blood group)): biochemical pActivity 4.55
- GAA (alpha glucosidase): biochemical pActivity 4.18
- MGAM (maltase-glucoamylase): biochemical pActivity 4.18
- MGAM2 (maltase-glucoamylase 2 (putative)): biochemical pActivity 4.18
- PTPN1 (protein tyrosine phosphatase non-receptor type 1): biochemical pActivity 4.23
- SI (sucrase-isomaltase): biochemical pActivity 4.18
